Organism: Homo sapiens
Source: miEAA, GO Annotations indirect mature

microRNAs (161):
hsa-let-7a-5p, hsa-let-7b-5p, hsa-let-7c-5p, hsa-let-7d-5p, hsa-let-7e-5p, hsa-let-7f-5p, hsa-let-7g-5p, hsa-let-7i-5p, hsa-miR-106a-5p, hsa-miR-106b-5p, hsa-miR-122-5p, hsa-miR-1229-3p, hsa-miR-1234-3p, hsa-miR-1236-3p, hsa-miR-1247-3p, hsa-miR-1289, hsa-miR-1295b-3p, hsa-miR-1304-3p, hsa-miR-136-5p, hsa-miR-143-3p, hsa-miR-143-5p, hsa-miR-150-5p, hsa-miR-155-5p, hsa-miR-15b-5p, hsa-miR-16-5p,
hsa-miR-17-5p, hsa-miR-186-3p, hsa-miR-18a-3p, hsa-miR-193b-3p, hsa-miR-208a-5p, hsa-miR-208b-5p, hsa-miR-20a-5p, hsa-miR-20b-5p, hsa-miR-215-3p, hsa-miR-24-3p, hsa-miR-26b-5p, hsa-miR-29a-3p, hsa-miR-29c-3p, hsa-miR-302a-3p, hsa-miR-302b-3p, hsa-miR-302c-3p, hsa-miR-302d-3p, hsa-miR-302e, hsa-miR-30a-5p, hsa-miR-3120-5p, hsa-miR-3135b, hsa-miR-3155a, hsa-miR-3155b, hsa-miR-3198, hsa-miR-320a-3p,
hsa-miR-324-3p, hsa-miR-335-5p, hsa-miR-338-3p, hsa-miR-339-5p, hsa-miR-342-3p, hsa-miR-3609, hsa-miR-3622b-5p, hsa-miR-3652, hsa-miR-3664-5p, hsa-miR-372-3p, hsa-miR-373-3p, hsa-miR-377-3p, hsa-miR-377-5p, hsa-miR-3927-3p, hsa-miR-3934-5p, hsa-miR-421, hsa-miR-4284, hsa-miR-4294, hsa-miR-4309, hsa-miR-4430, hsa-miR-4451, hsa-miR-4454, hsa-miR-4458, hsa-miR-4500, hsa-miR-4524b-3p,
hsa-miR-4530, hsa-miR-4534, hsa-miR-455-3p, hsa-miR-4691-5p, hsa-miR-4707-3p, hsa-miR-4708-5p, hsa-miR-4716-5p, hsa-miR-4731-5p, hsa-miR-4743-3p, hsa-miR-4770, hsa-miR-4772-3p, hsa-miR-4781-3p, hsa-miR-4796-3p, hsa-miR-484, hsa-miR-5009-3p, hsa-miR-500b-3p, hsa-miR-501-5p, hsa-miR-504-3p, hsa-miR-5089-5p, hsa-miR-512-3p, hsa-miR-515-5p, hsa-miR-5193, hsa-miR-519d-3p, hsa-miR-519e-5p, hsa-miR-520a-3p,
hsa-miR-520b-3p, hsa-miR-520c-3p, hsa-miR-520d-3p, hsa-miR-520e-3p, hsa-miR-520g-3p, hsa-miR-520h, hsa-miR-526b-3p, hsa-miR-548ac, hsa-miR-548ah-5p, hsa-miR-548as-3p, hsa-miR-548bb-3p, hsa-miR-548d-3p, hsa-miR-548h-3p, hsa-miR-548u, hsa-miR-548z, hsa-miR-552-3p, hsa-miR-5586-5p, hsa-miR-5587-5p, hsa-miR-5589-5p, hsa-miR-5693, hsa-miR-5694, hsa-miR-5698, hsa-miR-570-3p, hsa-miR-6086, hsa-miR-6088,
hsa-miR-619-5p, hsa-miR-629-3p, hsa-miR-6499-3p, hsa-miR-6504-3p, hsa-miR-6506-5p, hsa-miR-6514-5p, hsa-miR-6516-5p, hsa-miR-660-3p, hsa-miR-6749-3p, hsa-miR-6771-3p, hsa-miR-6773-3p, hsa-miR-6778-3p, hsa-miR-6791-3p, hsa-miR-6792-3p, hsa-miR-6793-3p, hsa-miR-6799-5p, hsa-miR-6801-5p, hsa-miR-6807-5p, hsa-miR-6823-5p, hsa-miR-6829-3p, hsa-miR-6831-5p, hsa-miR-6879-3p, hsa-miR-6888-3p, hsa-miR-6890-3p, hsa-miR-7107-5p,
hsa-miR-7151-3p, hsa-miR-7161-5p, hsa-miR-7844-5p, hsa-miR-8055, hsa-miR-8057, hsa-miR-8082, hsa-miR-8485, hsa-miR-877-3p, hsa-miR-92a-1-5p, hsa-miR-93-5p, hsa-miR-98-5p

microRNA set: palmitoyl-CoA hydrolase activity (GO:0016290)
